Organism: Canis lupus familiaris
Source: Gene Ontology annotations
Aspect: biological process
Evidence codes: IEA electronic annotation

Genes annotated directly (2):
- INS (insulin): involved in, IEA
- NLRP3 (NLR family pyrin domain containing 3): involved in, IEA

Further genes annotated to more specific terms (1):
SELENOS

GO term: negative regulation of acute inflammatory response
Any process that stops, prevents, or reduces the frequency, rate, or extent of an acute inflammatory response.
Identifier: GO:0002674
Synonyms: down regulation of acute inflammatory response; down-regulation of acute inflammatory response; downregulation of acute inflammatory response
Parent terms: is a regulation of acute inflammatory response; is a negative regulation of inflammatory response
Regulates: negatively regulates acute inflammatory response
Child terms with annotated genes: negative regulation of acute inflammatory response to antigenic stimulus (1)
